Gene list: LINC02033
Species: Homo sapiens
Database: Enrichr library lncHUB lncRNA Co-Expression
Set type: genes whose expression correlates most with the named gene across public RNA-seq samples
Resource: https://amp.pharm.mssm.edu/lnchub/

Genes (100):
NPIPB12 LRRC37A2 RAB37 LYL1 ATG16L2 TRANK1 NUTM2B RSKR KMT2A PNISR TEX52 FLI1 USP15 NPIPB8 C11orf21 DMXL2 PARVG BTK TESPA1 S100Z CD160 TAS2R10 SPDYE9 PATL2 PROX2
ZNF660 NPIPB2 JAK3 GAB3 PIK3R6 NPIPB13 ITGA4 OR13D1 AKNA IKZF1 NKTR UBA7 MPHOSPH9 GOLGA8R RGS18 NLRC3 ARRDC5 ARHGAP9 FMNL1 WDFY2 GAPT C6orf163 FAM186B FLT3 S1PR4
ARL17A INPP5D NUTM2G HSH2D LRRC37A SPDYE21 NPIPB3 GOLGA8Q TSSK4 C16orf54 PLEK ARID1B RASGRP2 ZNF66 CLEC12A BTBD18 TEC ATP8B4 TAMM41 LRRC37B NPIPB9 CD96 NPIPB4 NPIPB5 SEC31B
DENND3 DDHD1 CARD8 NPIPB6 GPR174 TXK DOCK8 NFE2 C1orf146 SPDYE8 BIN2 PARP15 N4BP2L1 P2RY8 GOLGA8K NCKAP1L SPN DOK3 CNTRL DOCK2 CCDC200 GOLGA8N ADGRE2 CHST12 CCDC62
